Compound: Harmol hydrochloride
Species: Homo sapiens
Database: DSigDB
Evidence: ChEMBL activity

Targets (2):
- HSD17B10 (hydroxysteroid 17-beta dehydrogenase 10): Potency 25118.9 nM
- CYP3A4 (cytochrome P450 family 3 subfamily A member 4): Potency 25118.9 nM
